Transcription factor: FOXB1 (forkhead box B1)
Species: Homo sapiens
Database: ChEA3 tissue library, innate immunity
Content: genes co-expressed with the factor in samples of this tissue

Co-expressed genes (300):
DLGAP1 TTC3P1 NEGR1 SCD5 ZSWIM5 TCAF1 MCF2L GARNL3 FRRS1L RIMS1 ATCAY PLCH1 SEMA6A MYT1L NTM ATP1A3 SLC17A6 POU4F1 PTPRD ZNF25 SPARCL1 GNAO1 NOVA1 SYT4 SHC3
NSG2 GPM6A NXPH1 MAST1 DPYSL5 GNG2 REEP1 DNER DAB1 PPP2R2B STMN2 KCNQ2 NRXN2 SYT13 CADM1 PAK3 SERTAD4 PKIA NDRG4 CRMP1 MAGEF1 DPP10 SCHIP1 IRX2 NREP
CD24 MAPK10 AGAP1 KIF5C PIP4K2B FEZ1 TUBB2B SCN3B MAGED1 SBK1 HSDL1 LMTK3 GRIN2B GABRA2 CCDC184 ABI2 ELAVL4 STMN3 RGMB SLC35F1 POU3F3 PROM1 SOBP NPAS3 CPE
NRXN1 NCAN INA DCLK2 TUB SYT16 GRIA4 CHL1 NUDT11 DLG2 MAPT CADPS CACNG8 SNAP91 ADCYAP1 RP11-382A20.3 DIRAS3 KIAA1549L RBFOX1 TMEM35A KIAA1549 BSN SOX11 KIF26B GALNT8
GPC2 EBF3 CTNNA2 DPYSL3 CASTOR3P KCNIP1 FABP7 PTPRZ1 DDAH1 SV2A NYAP1 OLFM1 GRIA3 NLGN3 PRR36 POU3F2 MAGI1 VAT1L LMX1B KIF3A NAP1L3 ADCY1 MTX3 ROBO2 ADGRB3
RBFOX2 RGS8 BRSK2 CNTN1 RALYL FAM171A1 PTN ARHGEF9 NAPB TFAP2B TUBB4A APLP1 MAP9 ATP1A2 ST6GAL2 RGMA SNAP25 GRIK5 CNR1 NLGN4X MARK1 IGSF11 ZIC1 PSD2 KIAA0408
RAB3C TMEM132C MORN4 CBLN1 NALF1 SRGAP3 CTNND2 LHFPL4 GRIA1 MAP2 CPLX2 GABRB3 NMNAT2 NFIB SLC4A4 SEZ6L PDZD4 IL17RD IGFBP2 ISLR2 MN1 ADCY5 SORBS1 KLHDC8A SLAIN1
CDK5R1 DPYSL4 PNMA2 SIX2 RAB6B CALB2 CLIP3 TUSC3 CDH2 NOL4 CACNG4 NHLH2 RCN2 TMEFF2 JPH4 APBA2 B3GALNT1 FNBP1L FGF11 CASK RCOR2 MLLT11 ST8SIA1 EBF2 ST8SIA2
ANK2 PPFIA2 ARFGEF3 CHD5 SRCIN1 TMEM178B GRIA2 PCSK1N SOX9 ELAVL2 CHGB STMN4 PLPPR4 PCP4L1 ASXL3 CACNA2D1 RAB3A DCX MPPED2 EN1 ARL10 SNCAIP TRIB2 B4GAT1 FIBIN
ARK2C LDB2 GPM6B MEGF10 ZNF853 RUNX1T1 RNF157 OLFM2 C11orf87 KLC1 LRIG1 BRINP3 SYT1 SHANK2 SCG2 ARHGAP21 NRCAM RUNDC3A ENO2 CACHD1 PGAP4 MAP6 ACTL6B NR2F2 TSPAN6
STK39 MTURN CDH10 NDN GPR161 HTATSF1 CSRNP3 PHF21B CSMD2 PHYHIPL FMN2 PODXL2 RP3-403A15.5 ZNF423 BOC ELAPOR2 ENOX1 MARCHF4 JAM2 ADGRB2 NSD3 PNMA8A SOX1 MEX3A CXADR
TTC3 PSIP1 NXPH4 PLPPR5 TMSB15A TCEAL2 SCN3A PTPRN2 CDH20 ADGRL3 SALL2 ZNF532 KIF3C IRX1 BNIP3 DZIP1 IGSF3 PEG10 B4GALNT4 ADCY2 C2orf72 DZIP3 USP22 WNT7A EPB41L5
